V3R.p
Caenorhabditis elegans, Alliance of Genome Resources curated wild-type expression

post-embryonic cell of pedigree V3R.p

Identifier: WBbt:0007425
Parent terms: is a post-embryonic cell

Genes expressed here (2):
- elt-1 (GATA-type domain-containing protein;Transcription factor elt-1): (L2 larva Ce, RNA in situ) PMID:29108019
- mcm-4 (DNA replication licensing factor mcm-4): (Nematoda Life Stage, immunohistochemistry) PMID:21146520
